Organism: Caenorhabditis elegans
Source: WormEnrichr library KEGG 2019
Set type: genes taking part in a curated pathway

Genes (36):
- gtf-2E1 (HTH TFE/IIEalpha-type domain-containing protein)
- taf-11.2 (Transcription initiation factor TFIID subunit 11)
- taf-1 (Bromo domain-containing protein;Transcription initiation factor TFIID subunit 1)
- taf-11.1 (Transcription initiation factor TFIID subunit 11)
- taf-13 (Transcription initiation factor TFIID subunit 13)
- taf-4 (Transcription initiation factor TFIID subunit 4)
- gtf-2H3 (General transcription factor IIH subunit 3)
- tlf-1 (TATA box-binding protein-like 1)
- gtf-2H1 (BSD domain-containing protein)
- gtf-2F2 (General transcription factor IIF subunit 2)
- fust-1 (RNA-binding protein FUS)
- xpb-1 (General transcription and DNA repair factor IIH helicase/translocase subunit XPB)
- gtf-2H4 (General transcription factor IIH subunit 4)
- mnat-1 (CDK-activating kinase assembly factor MAT1)
- tbp-1 (TATA-box-binding protein)
- ttb-1 (Transcription initiation factor IIB)
- B0336.13 (Transcription initiation factor IIA small chain homolog)
- pqn-51 (Prion-like-(Q/N-rich)-domain-bearing protein)
- taf-7.1 (TAFII55 protein conserved region domain-containing protein)
- taf-5 (Transcription initiation factor TFIID subunit 5)
- gtf-2A2 (Transcription initiation factor IIA subunit 2)
- taf-10 (Transcription initiation factor TFIID subunit 10)
- gtf-2H2C (General transcription factor IIH subunit 2)
- gtf-2F1 (Transcription initiation factor IIF subunit alpha)
- cdk-7 (Cyclin-dependent kinase 7)
- taf-8 (Transcription initiation factor TFIID subunit 8)
- taf-3 (PHD-type domain-containing protein)
- taf-9 (Transcription initiation factor TFIID subunit 9)
- taf-6.1 (TAF (TBP-associated transcription factor) family;TAF6 C-terminal HEAT repeat domain-containing protein;Transcription initiation factor TFIID subunit 6)
- taf-11.3 (Transcription initiation factor TFIID subunit 11)
- xpd-1 (General transcription and DNA repair factor IIH helicase subunit XPD)
- taf-2 (Transcription initiation factor TFIID subunit 2)
- taf-7.2 (TAFII55 protein conserved region domain-containing protein)
- gtf-2H5 (General transcription and DNA repair factor IIH subunit TFB5)
- gtf-2E2 (Transcription initiation factor IIE subunit beta)
- cyh-1 (Cyclin-H)

Set: Basal transcription factors
